Organism: Homo sapiens
Source: Enrichr library Enrichr Users Contributed Lists 2020
Set type: gene lists contributed by users
Resource: https://maayanlab.cloud/Enrichr

Genes (170):
MZT2A, RBM3, REXO2, CD33, PTPRC, FKBP11, BEX3, IGKC, ATP6V1C2, HBG2, ATP6V1B2, ZWINT, NDUFB6, HLTF, RPA3, NCF2, HBG1, AHSP, ZFP36, H4C16, H4C11, ADGRE2, H4C15, H4C3, PCLAF,
SLC25A37, H4C4, EMP3, PCNA, MCM4, RPS4X, PSIP1, PXMP2, PRDX4, TOP2B, LYST, CFP, S100A9, CYFIP2, FCER1G, HBB, NCF1C, PNP, TIMP1, IGHG4, DUT, USP1, BCL11A, S100A8, UBE2S,
APOBR, FCGR1BP, RRM1, FOS, H4C8, SNRPE, TMEM14B, METTL5, HBA2, MZT2B, PYHIN1, STMN1, H4C1, PF4, H4C12, TYROBP, TXN, LRP10, NUSAP1, PSEN1, NCF1, CD24, MOAP1, ADGRE5, SRP9,
H4C13, FCGR1A, PF4V1, SLBP, IGLL5, TPRKB, LSM5, TMEM14DP, SOD1, BCR, DNTT, TYMS, ALAS2, MPC2, S100A10, SYNCRIP, H4C2, ZNF395, HPRT1, CENPU, H1-10, SSBP2, FHL1, IGHG2, REC8,
HBD, ODC1, HMGB2, TLR2, CX3CR1, IGHG3, ZNF185, ANXA2P2, NUCKS1, S100A11, CDKN1A, TSPAN13, TMEM14C, SSBP1, HBA1, THOC7, KLF10, TNFRSF21, LGALS3, H4C9, HBE1, TCF4, NCF1B, IGLC7, ALAS1,
SNRPD1, CD3D, LSM7, MYO5C, PIK3R1, NAE1, H4C14, PARP8, AKR1B1, HOPX, MICALL2, FABP5P3, HCK, CITED2, RNF139, ZBTB18, SMARCE1, TPP1, DYSF, SPTBN1, H4C6, PRKCD, MYL6B, HOMER3, TSC22D1,
SIGLEC6, KLF2, TMEM14EP, NRIP1, C3AR1, MNDA, DUSP6, ITGAM, MAGED1, FABP5, IGLL1, ZYX, CTSA, PAICS, ANXA2, H4C5, CIRBP, IGHG1, NUCB2, PTPRO

Gene list: Genes up or down regulated in paediatric AML
